oligosaccharyltransferase complex
Bos taurus, Gene Ontology annotations

A protein complex that is found in the endoplasmic reticulum membrane of eukaryotes and transfers lipid-linked oligosaccharide precursor to asparagine residues on nascent proteins. The complex includes at least eight non-identical subunits. Different forms of the complex containing distinct subunits have been detected in mammals.

Identifier: GO:0008250
Synonyms: oligosaccharyl transferase complex; OST complex
Parent terms: is a membrane protein complex; is a endoplasmic reticulum protein-containing complex; is a transferase complex; part of endoplasmic reticulum membrane
Child terms with annotated genes: oligosaccharyltransferase complex A (4); oligosaccharyltransferase complex B (4)
Aspect: cellular component
Evidence codes: IBA biological aspect of ancestor; IEA electronic annotation; ISS sequence or structural similarity

Genes annotated directly (9):
- STT3A (STT3 oligosaccharyltransferase complex catalytic subunit A): part of, IEA; ISS; IBA
- LOC539818 (ribophorin I-like): part of, IBA; IEA
- DDOST (dolichyl-diphosphooligosaccharide--protein glycosyltransferase non-catalytic subunit): part of, ISS; IBA
- TUSC3 (tumor suppressor candidate 3): part of, IEA; ISS; IBA
- RPN2 (ribophorin II): part of, IEA; IBA
- A0A3Q1M271: part of, IBA
- MAGT1 (magnesium transporter 1): part of, IBA; IEA
- DAD1 (defender against cell death 1): part of, IEA; ISS; IBA
- OSTC (oligosaccharyltransferase complex non-catalytic subunit): part of, IEA; IBA

Genes annotated directly: part of, IEA (5):
OST4, RPN1, STT3B, TMEM258, TREX1
